# phosphatidyl-N-methylethanolamine N-methyltransferase activity

Organism: Sus scrofa
Source: Gene Ontology annotations
Aspect: molecular function
Evidence codes: IEA electronic annotation

Catalysis of the reaction: S-adenosyl-L-methionine + phosphatidyl-N-methylethanolamine = S-adenosyl-L-homocysteine + phosphatidyl-N-dimethylethanolamine. Also catalyzes the transfer of a further methylgroup, producing phosphatidylcholine.

Genes annotated directly (1):
- PEMT (phosphatidylethanolamine N-methyltransferase): enables, IEA

Identifier: GO:0000773
Synonyms: PLMT
Parent terms: is a N-methyltransferase activity; is a S-adenosylmethionine-dependent methyltransferase activity
